# regulation of cardioblast proliferation (GO:0003264)

Organism: Mus musculus
Source: miEAA, GO Annotations indirect mature

microRNAs (8):
mmu-miR-139-5p, mmu-miR-146a-3p, mmu-miR-146a-5p, mmu-miR-146b-5p, mmu-miR-34a-3p, mmu-miR-34a-5p, mmu-miR-34c-5p, mmu-miR-380-3p
